positive regulation of type B pancreatic cell proliferation
Mus musculus, miEAA, miRPathDB GO Biological process mature

microRNAs (1):
mmu-miR-27a-5p
